Organism: Candida albicans SC5314
Source: Candida Genome Database phenotype annotations

Genes whose perturbation gives this phenotype (1):
- ENG1 (endo-1,3(4)-beta-glucanase): overexpression, homozygous diploid, classical genetics, overexpression reduces tolerance by delaying formation of multicellular aggregates PMID:40424325

Phenotype: resistance to chemicals: abnormal (caspofungin)
Parent terms: is a resistance to chemicals: abnormal
